Organism: Macaca mulatta
Source: Gene Ontology annotations
Aspect: biological process
Evidence codes: IEA electronic annotation

Genes annotated directly: involved in, IEA (4):
- IHH (Indian hedgehog signaling molecule)
- RASGRP1 (RAS guanyl releasing protein 1)
- SHH (sonic hedgehog signaling molecule)
- VNN1 (vanin 1)

GO term: positive regulation of T cell differentiation in thymus
Any process that activates or increases the frequency, rate or extent of T cell differentiation in the thymus.
Identifier: GO:0033089
Synonyms: positive regulation of thymic T cell differentiation; positive regulation of thymocyte cell differentiation; positive regulation of thymocyte differentiation
Parent terms: is a regulation of T cell differentiation in thymus; is a positive regulation of T cell differentiation
Regulates: positively regulates T cell differentiation in thymus
